Organism: Homo sapiens
Source: miEAA, miRWalk GO mature

microRNAs (202):
hsa-let-7a-5p, hsa-miR-149-5p, hsa-miR-181c-5p, hsa-miR-608, hsa-miR-216a-5p, hsa-let-7c-5p, hsa-miR-451a, hsa-miR-92b-3p, hsa-miR-199b-5p, hsa-miR-195-5p, hsa-miR-203a-3p, hsa-miR-27a-3p, hsa-miR-633, hsa-miR-19a-3p, hsa-miR-125b-5p, hsa-miR-29c-3p, hsa-miR-124-3p, hsa-miR-18a-3p, hsa-miR-935, hsa-miR-1-3p, hsa-miR-33a-5p, hsa-miR-186-5p, hsa-miR-18a-5p, hsa-miR-302a-3p, hsa-miR-126-3p,
hsa-miR-519a-3p, hsa-miR-296-3p, hsa-miR-26a-5p, hsa-miR-181d-5p, hsa-miR-330-5p, hsa-miR-542-5p, hsa-miR-376a-3p, hsa-miR-196a-5p, hsa-miR-148b-3p, hsa-miR-148a-3p, hsa-miR-559, hsa-mir-106a, hsa-miR-302c-3p, hsa-miR-214-3p, hsa-miR-1914-3p, hsa-miR-192-5p, hsa-miR-26b-5p, hsa-miR-197-3p, hsa-miR-15b-5p, hsa-miR-330-3p, hsa-miR-1296-5p, hsa-miR-96-5p, hsa-miR-17-3p, hsa-miR-425-5p, hsa-miR-3615,
hsa-miR-181b-5p, hsa-miR-19b-3p, hsa-miR-142-3p, hsa-miR-200a-3p, hsa-miR-378a-3p, hsa-miR-326, hsa-miR-130b-5p, hsa-miR-200c-3p, hsa-miR-183-5p, hsa-miR-17-5p, hsa-miR-155-5p, hsa-miR-204-5p, hsa-miR-222-3p, hsa-miR-103a-3p, hsa-miR-1180-3p, hsa-miR-215-5p, hsa-miR-342-3p, hsa-miR-137-3p, hsa-miR-548d-3p, hsa-miR-101-3p, hsa-miR-504-5p, hsa-miR-9-5p, hsa-miR-494-3p, hsa-let-7b-5p, hsa-miR-106b-3p,
hsa-miR-10a-5p, hsa-let-7g-5p, hsa-miR-224-5p, hsa-miR-1229-3p, hsa-miR-301b-3p, hsa-miR-200b-3p, hsa-miR-93-5p, hsa-miR-100-5p, hsa-miR-31-3p, hsa-miR-505-3p, hsa-miR-423-3p, hsa-miR-29a-3p, hsa-miR-378a-5p, hsa-miR-23a-3p, hsa-miR-519c-3p, hsa-miR-484, hsa-miR-605-5p, hsa-miR-144-3p, hsa-miR-128-3p, hsa-miR-320b, hsa-miR-217-5p, hsa-miR-361-5p, hsa-miR-744-3p, hsa-miR-1226-3p, hsa-miR-93-3p,
hsa-miR-302d-3p, hsa-miR-24-3p, hsa-miR-1287-5p, hsa-miR-7-5p, hsa-miR-133b, hsa-let-7e-5p, hsa-miR-423-5p, hsa-miR-1307-3p, hsa-miR-22-3p, hsa-miR-149-3p, hsa-miR-532-3p, hsa-miR-18b-5p, hsa-miR-221-3p, hsa-miR-877-3p, hsa-miR-769-3p, hsa-miR-335-5p, hsa-miR-92a-3p, hsa-miR-320a-3p, hsa-miR-31-5p, hsa-miR-27b-3p, hsa-miR-122-5p, hsa-miR-193b-3p, hsa-miR-30b-5p, hsa-miR-32-5p, hsa-miR-152-3p,
hsa-miR-1301-3p, hsa-miR-194-5p, hsa-miR-30c-5p, hsa-miR-106b-5p, hsa-miR-21-5p, hsa-miR-153-3p, hsa-miR-663a, hsa-miR-20a-5p, hsa-miR-302b-3p, hsa-miR-23b-3p, hsa-miR-99a-5p, hsa-miR-1260b, hsa-miR-744-5p, hsa-miR-429, hsa-miR-219a-5p, hsa-miR-25-3p, hsa-miR-24-2-5p, hsa-miR-199a-3p, hsa-miR-499a-5p, hsa-miR-190a-5p, hsa-miR-16-5p, hsa-miR-196b-5p, hsa-miR-132-3p, hsa-miR-622, hsa-miR-107,
hsa-miR-148b-5p, hsa-miR-324-5p, hsa-miR-28-5p, hsa-miR-145-5p, hsa-miR-615-3p, hsa-miR-99a-3p, hsa-miR-133a-3p, hsa-miR-199a-5p, hsa-miR-15a-5p, hsa-miR-34a-5p, hsa-miR-33b-5p, hsa-miR-365a-3p, hsa-miR-3929, hsa-miR-218-5p, hsa-miR-98-5p, hsa-miR-140-5p, hsa-miR-296-5p, hsa-miR-497-5p, hsa-let-7i-5p, hsa-miR-769-5p, hsa-miR-99b-5p, hsa-miR-223-3p, hsa-miR-1914-5p, hsa-miR-760, hsa-miR-375-3p,
hsa-miR-766-3p, hsa-miR-519d-3p, hsa-miR-340-5p, hsa-miR-483-5p, hsa-miR-324-3p, hsa-miR-331-3p, hsa-let-7d-5p, hsa-miR-503-5p, hsa-miR-489-3p, hsa-miR-185-5p, hsa-miR-125a-5p, hsa-miR-4326, hsa-miR-34b-5p, hsa-miR-146a-5p, hsa-miR-141-3p, hsa-miR-205-5p, hsa-miR-877-5p, hsa-miR-424-5p, hsa-miR-433-3p, hsa-miR-590-3p, hsa-miR-181a-5p, hsa-mir-106b, hsa-miR-30a-5p, hsa-miR-29b-3p, hsa-miR-182-5p,
hsa-miR-92a-1-5p, hsa-miR-143-3p

microRNA set: GO0007173 epidermal growth factor receptor signaling pathway
